# NCIH1836 LUNG

Organism: Homo sapiens
Source: Enrichr library Cancer Cell Line Encyclopedia
Set type: genes highly expressed in a cancer cell line relative to other lines
Resource: https://portals.broadinstitute.org/ccle/home

Genes (320):
MARCHF11, ACTL6B, ADAMTS14, ADD2, ADGRB3, ADGRV1, AIRIM, AKAIN1, AKAP5, AMPH, ANAPC4, ARHGEF7, ASCL1, ATCAY, ATP4B, ATP8A2, AURKC, AVIL, BEST3, BMP8B, BRME1, BTBD17, C9orf72, CACNA1A, CAMK2N2,
CAP1, CASTOR3P, CBFA2T2, CC2D1A, CCDC40, CCKBR, CDCA8, CDK5R2, CDKN2B-AS1, CEL, CELF4, CER1, CERS4, CHD6, CHGA, CHRNA9, CKM, CLUL1, CMIP, CNTN4, CNTN6, CNTNAP2, CNTNAP5, CORIN, CSMD2,
CST1, CTNNA2, CTPS1, CXXC4, CYP2E1, DACH2, DAGLA, DDC, DEFA5, DGKB, DHPS, DKK2, DLL3, DMRTA2, DNAJC28, DNAL1, DNALI1, DOHH, DPP10, DUSP26, ELAVL3, ELAVL4, ENHO, EXTL3, EYA1,
FAM167A-AS1, FBLN7, FBXL15, FLJ43390, FOXR2, FRAS1, FREM3, FRMPD1, FUT9, FZD9, GAD2, GADD45G, GALNT8, GALR1, GCK, GHRH, GNAO1, GPC5, GPR6, GRIA4, GRP, GUSBP5, HABP2, HECTD4, HEPACAM2,
HFM1, HOXB5, HSD17B6, IGSF10, IL17A, IL17B, IL23A, INPPL1, INSL6, INSM1, INSYN2A, IQCC, ISL1, ITIH3, ITPK1-AS1, JAKMIP1, KCNA1, KCNAB3, KCNF1, KCNH8, KCNK10, KCNMB2, KCNT2, KCTD16, KIF19,
KIF1A, KIF5C, KLHL32, KLHL41, KLK12, KRABD2, KSR2, LAMTOR3, LDB3, LIN7A, LINC01551, LIPE, LMO3, LOC100129617, LOC100190938, LOC100287015, LOC100499489, LOC100505912, LOC100506730, LOC100506798, LOC100506851, LOC100506858, LOC100506994, LOC100507224, LOC100507353,
LOC100507449, LOC100507575, LOC100652860, LOC113230, LOC145837, LOC283403, LOC283404, LOC389023, LRP2BP, LRRC75A, LYG2, MAGEC1, MAP6, MAPK8IP1, MAST1, MATCAP1, MBD3, MDGA2, MEOX2, MFSD2A, MIAT, MMP11, MMP26, MOV10L1, MS4A15,
MS4A8, MTMR7, MTURN, MUC15, MUC6, MYCL, MYLK-AS1, MYO3A, NABP2, NAPB, NARS2, NEB, NELL1, NEUROG3, NKAIN2, NKX2-1, NMNAT3, NOL4, NPFFR2, NPPA, NPTX1, NR2F1, NRSN1, NT5C1B, NTF3,
OTULINL, PABPC4, PAK5, PCDH17, PCP4, PCSK1, PCSK2, PEX5L, PIN4, PKD2L1, PLCB1, PLEKHB1, PLEKHG4B, PLEKHJ1, PON1, PPIE, PPT1, PRELID3A, PROX1, RAB11B, RAB36, RAB3C, RALYL, RAMP2, RAPGEF4,
RASL11B, RASSF6, RBFOX1, RCAN2, RGL3, RHBDL3, RIC3, RIMS2, RIPPLY3, RNF183, RNF186, RNF32-DT, RTBDN, RXFP1, RYR2, SAXO5, SCG3, SCGN, SCN2A, SCN3A, SCNN1A, SFTA3, SGTA, SH3GL2, SHC2,
SLC12A5, SLC2A12, SLC36A4, SLC38A11, SLX4IP, SMOC2, SNCAIP, SOX1, SPAG6, SPATA6, SPPL2B, SRL, SRRM4, SST, SSX3, ST18, ST8SIA5, STX19, STXBP5L, SUCNR1, SYN1, SYN2, SYP, TAC3, TAGLN3,
TAPT1, TCEAL2, TCERG1L, TDH, TECRL, TFF3, TIGD3, TLE5, TMEM108, TMEM145, TMEM255B, TMEM35A, TPPP3, TRIT1, TRMT9B, TRO, TRPM8, TSHZ2, TSPEAR, TUBA3C, UBE2QL1, UGT2B4, UNC13A, UNC79, UNC80,
UQCC6, USHBP1, WNT16, XCL1, XKR6, ZACN, ZBTB8B, ZDHHC1, ZFR2, ZIC5, ZNF133, ZNF334, ZNF358, ZNF503-AS2, ZNF620, ZNF653, ZNF713, ZNF77, ZNF81, ZSWIM5
